Organism: Mus musculus
Source: TransmiR v3, ChIP-seq

Level 1: binding at a predicted promoter (10):
- mmu-mir-2861
- mmu-mir-101c
- mmu-mir-6918
- mmu-mir-7060
- mmu-mir-3960
- mmu-mir-7650
- mmu-mir-1893
- mmu-mir-12185
- mmu-mir-7019
- mmu-mir-6347

Level 2: binding at a promoter supported by high-throughput data (45):
mmu-mir-101b, mmu-mir-107, mmu-mir-148a, mmu-mir-15b, mmu-mir-16-2, mmu-mir-1892, mmu-mir-1936, mmu-mir-207, mmu-mir-210, mmu-mir-26b, mmu-mir-3069, mmu-mir-3097, mmu-mir-30a, mmu-mir-30c-2, mmu-mir-30d, mmu-mir-343, mmu-mir-345, mmu-mir-378a, mmu-mir-5101, mmu-mir-5128, mmu-mir-6374, mmu-mir-6407, mmu-mir-6541, mmu-mir-6921, mmu-mir-6922,
mmu-mir-6929, mmu-mir-6952, mmu-mir-6955, mmu-mir-6956, mmu-mir-6959, mmu-mir-6970, mmu-mir-6971, mmu-mir-7020, mmu-mir-7031, mmu-mir-7034, mmu-mir-7051, mmu-mir-7084, mmu-mir-7088, mmu-mir-7090, mmu-mir-760, mmu-mir-7655, mmu-mir-7682, mmu-mir-8098, mmu-mir-8106, mmu-mir-8118

Transcription factor: Klf15 (Kruppel-like transcription factor 15)
